# pre-mRNA 3'-splice site binding

Organism: Macaca mulatta
Source: Gene Ontology annotations
Aspect: molecular function
Evidence codes: IBA biological aspect of ancestor; IEA electronic annotation

Binding to a pre-mRNA 3' splice site sequence.

Genes annotated directly (6):
- U2AF1 (U2 small nuclear RNA auxiliary factor 1): enables, IBA
- U2AF1L4 (U2 small nuclear RNA auxiliary factor 1 like 4): enables, IBA
- U2AF2 (U2 small nuclear RNA auxiliary factor 2): enables, IBA; IEA
- SRP19 (signal recognition particle 19): enables, IBA
- SLU7 (SLU7 homolog, splicing factor): enables, IEA; IBA
- ZRSR2 (zinc finger CCCH-type, RNA binding motif and serine/arginine rich 2): enables, IBA; IEA

Identifier: GO:0030628
Synonyms: pre-mRNA 3' splice site binding
Parent terms: is a pre-mRNA binding
